microRNA: hsa-miR-432-5p
Species: Homo sapiens
Database: ENCORI (starBase), predicted sites supported by Argonaute CLIP-seq

Targets (1226):
AAGAB, AAK1, ABCA1, ABCC5, ABHD2, ABL1, ABLIM1, AC004922.1, AC006064.6, AC011511.4, AC015813.2, AC073508.2, AC091167.2, AC104452.1, AC135050.2, AC244197.3, ACLY, ACO2, ACTG1, ACTR3, ACVR2A, ACVR2B, ACYP1, ADAM15, ADAMTS1,
ADAR, ADGRG1, ADGRL2, ADM2, ADORA2B, ADRB1, AFF4, AGAP3, AGFG1, AGO1, AGO4, AGR2, AGRN, AHCTF1, AHCYL1, AHDC1, AHNAK, AK2, AK4, AKAP12, AKIRIN1, AL096711.2, AL355312.5, ALDH1B1, ALDH3B2,
ALG10, ALG10B, ALG11, ALKBH5, ALPL, AMD1, AMER1, AMOT, AMOTL1, AMPD3, ANKFY1, ANKRD11, ANKRD28, ANKRD52, ANKS6, ANTXR2, ANXA2, AP000295.1, AP001267.5, AP001931.2, AP1G1, AP2B1, AP3B1, AP3M1, APC,
AQP3, ARF1, ARF3, ARFGAP1, ARHGAP31, ARHGAP32, ARHGEF11, ARHGEF12, ARHGEF15, ARID5B, ARL5B, ARL6IP1, ARLN, ARPC1B, ARPC2, ARPC5L, ARPP19, ARPP21, ARRDC3, ARSK, ASAP1, ASB6, ASH1L, ATE1, ATG12,
ATG13, ATG7, ATP11A, ATP1B1, ATP5F1E, ATP5MC3, ATPAF1, AXL, AZIN1, B3GLCT, B4GALT1, B4GALT4, BACE2, BAMBI, BASP1, BAX, BAZ1A, BBIP1, BBS10, BCAP29, BCAP31, BCAT1, BCL2L12, BCL2L2, BCL7A,
BCORL1, BGN, BICC1, BLCAP, BLOC1S2, BLOC1S4, BLOC1S5-TXNDC5, BLOC1S6, BNIP3L, BOD1, BRF1, BRIP1, BRPF3, BRWD1, BSG, BTBD7, C11orf58, C11orf87, C1orf198, C1S, C22orf39, C2CD2, C2orf68, C8orf33, C9orf40,
CACUL1, CALCOCO1, CALD1, CALM1, CALM2, CALM3, CAMK2D, CAPZA1, CAV1, CAVIN2, CBL, CBLB, CBX1, CBX3, CBX7, CCDC25, CCDC47, CCDC6, CCDC68, CCDC86, CCN4, CCND1, CCND2, CCNL1, CCNL2,
CCNY, CCSER2, CD47, CD59, CD74, CD83, CD93, CDC23, CDC42BPB, CDC73, CDH5, CDH6, CDK2AP1, CDK6, CDK8, CDS2, CDYL, CELF1, CELSR2, CENPA, CEP55, CEP72, CEP89, CEP95, CGGBP1,
CHAC1, CHD9, CHIC2, CHKA, CHMP3, CHRNB2, CHST14, CHTF8, CIAO2A, CIC, CLASP1, CLCN6, CLDN4, CLDN5, CLIC4, CLUH, CMPK1, CMTM4, CNIH1, CNOT6, CNOT7, CNOT9, CNTNAP1, COA5, COL12A1,
COL5A1, COL5A2, COMMD2, CPOX, CPSF7, CPT1A, CRACDL, CREB1, CRIM1, CRY2, CSNK1G2, CTDSP1, CTDSP2, CTDSPL, CTDSPL2, CTNND1, CTSB, CTSC, CXADR, CXCL2, CXCL8, CYFIP2, CYRIA, DAG1, DBNDD2,
DBT, DCAF16, DCK, DCP2, DDI2, DDIT4, DDOST, DDX1, DDX28, DDX56, DENND4B, DENND6A, DEPDC1, DERPC, DESI2, DHDDS, DHX33, DIAPH1, DIPK1B, DKK3, DLC1, DLD, DLGAP4, DNAJB6, DNAJC13,
DNAJC5, DNM1, DNM1L, DNMBP, DNMT1, DOCK4, DOCK5, DPP10, DPP8, DPYSL3, DST, DUS4L-BCAP29, DUSP2, E2F3, ECHDC1, EDC3, EGFR, EGR1, EIF2A, EIF2S1, EIF2S3, EIF4E, EIF4E2, EIF4EBP2, EIF4G3,
EIF4H, ELK3, ELMO1, ELP5, EML4, ENAH, ENC1, ENDOD1, ENTPD1, ENTPD6, ENTPD7, EPAS1, EPB41, EPB41L4B, EPHA3, EPHB2, EPHX1, EPS15L1, ERC1, ERG28, ERGIC1, ERLIN2, ESAM, ESPL1, ESR1,
ESRRA, ETNK1, ETS1, EVI5, EZR, F2R, F3, FADS2, FAM107B, FAM171A1, FAM217B, FAM53C, FANCL, FAT1, FBLIM1, FBLN1, FBXL12, FBXL3, FBXO10, FBXO21, FBXO28, FBXW7, FEM1A, FICD, FKBP1A,
FKBP1C, FKRP, FLNA, FLNB, FMNL3, FN1, FNDC3B, FNIP2, FOSL2, FOXJ3, FOXK2, FOXN2, FOXO3, FSTL1, FUBP3, FURIN, FYCO1, FYRD1, FZD4, GAA, GABRB2, GAD1, GALK2, GALNT1, GALNT3,
GALNT6, GAP43, GARS1, GATAD1, GATAD2B, GCHFR, GDA, GDAP1, GDAP2, GFOD1, GFRA1, GGA2, GGA3, GID4, GID8, GINM1, GJC1, GLTP, GMFB, GNA12, GNA13, GNAI2, GNG12, GNL3L, GOLGA3,
GOLGA7, GOLGB1, GORASP2, GPCPD1, GPR107, GPRC5B, GPRIN3, GRAMD1B, GRB2, GREB1, GSK3B, GZF1, H1-0, H2AX, H2BC15, H3-3B, H3-5, H3C1, H3C12, H6PD, HACD3, HAPSTR1, HCCS, HDGF, HEATR5A,
HEATR5B, HECTD3, HEXA, HIF1AN, HIPK1, HIPK2, HIRA, HLA-DQA1, HLTF, HMBOX1, HMGA2, HMGB3, HMGCR, HMGXB4, HNRNPUL2, HOXA5, HOXC11, HOXC8, HPS4, HSPB7, HYCC1, HYCC2, HYOU1, IBA57, ICA1L,
IDH1, IDH3A, IDS, IFNAR1, IFNAR2, IGF1R, IGF2BP3, IGSF3, IKZF2, IL1R1, IL6ST, INCENP, INIP, IPO9, IQGAP1, IRAK2, IRF2BP2, IRF4, IRS2, ISL1, ITGA2, ITGA5, ITGAV, ITM2C, ITPKB,
ITPR3, ITPRID2, ITPRIPL2, JCAD, JMJD1C, JUN, KAT5, KATNAL1, KCMF1, KCNIP2, KCTD10, KCTD12, KCTD3, KCTD5, KCTD9, KDELR1, KDM2A, KDM3B, KDM5C, KDM6A, KDM7A, KDR, KDSR, KHNYN, KIAA0040,
KIAA0513, KIAA1549, KIF11, KIF1A, KIF1B, KIF7, KIFC3, KLF6, KLHL18, KLHL24, KLHL28, KLHL42, KLHL8, KMT2A, KMT2C, KMT2D, KMT5A, KPNA4, KPNA5, KREMEN1, KRT80, L1CAM, L3MBTL2, LANCL1, LARP1,
LARP4B, LCLAT1, LCOR, LDB1, LDB3, LDHA, LDLR, LETM1, LGALSL, LGMN, LGR4, LHFPL2, LIFR, LIMK1, LIN7C, LIPG, LMBR1, LMNB2, LONP2, LPL, LPP, LRFN4, LRP11, LRP6, LRRC59,
LRRC8A, LRRC8E, LRSAM1, LUZP1, LY75, LYRM7, LYSMD3, M6PR, MAFG, MAFK, MALL, MAML2, MAN1A2, MAP1B, MAP2, MAP2K1, MAP3K20, MAP3K3, MAP3K8, MAPK1, MAPT, MARCHF3, MARCHF5, MARCKS, MARK2,
MATR3, MAU2, MAZ, MBD3, MBNL1, MCC, MCF2L2, MCL1, MCM5, MDM4, MEA1, MEAK7, MECP2, MED13L, MED15, MED24, MEF2D, MEN1, MESD, METTL16, MFAP3, MFHAS1, MFSD8, MGAT4A, MGAT5,
MIB1, MIDEAS, MINDY2, MIS18BP1, MKI67, MKLN1, MKNK2, MLEC, MLLT1, MLLT6, MNT, MOB4, MON2, MPRIP, MPZL2, MROH1, MRPL10, MRPL19, MRPL34, MRPL35, MS4A1, MSANTD4, MSMO1, MSN, MTA3,
MTAP, MTCL2, MTCL3, MTMR2, MTMR4, MTPN, MXD1, MXI1, MYCL, MYCT1, MYLIP, MYLK, MYO18A, MYO1B, MYOM1, MYRF, N4BP1, NACC2, NADK2, NAGK, NAP1L5, NARS1, NAV3, NBEAL2, NBN,
NCOA4, NDST1, NEDD4L, NELFCD, NES, NEU3, NF2, NFAT5, NFATC2IP, NFE2L3, NFIA, NFYA, NGEF, NGRN, NHLRC3, NHSL3, NICN1, NID1, NID2, NIPAL3, NKRF, NKTR, NKX3-1, NMT1, NOL4L,
NOLC1, NONO, NOP2, NOP56, NPEPPS, NPLOC4, NPTX1, NR2F2, NR6A1, NRCAM, NRIP1, NRN1, NRP1, NRSN2, NSD2, NSMAF, NSMCE3, NT5C2, NT5E, NTRK2, NUBPL, NUCB1, NUCLEOLIN, NUDT10, NUDT21,
NUMA1, NUMB, NUP62, OAS2, OGA, ONECUT2, ORMDL1, OSBPL10, OSBPL9, OTUD5, PAFAH1B1, PAFAH1B2, PAICS, PALLD, PANK3, PAQR4, PARP14, PATZ1, PAWR, PCDH1, PCDHGA1, PCDHGA10, PCDHGA11, PCDHGA12, PCDHGA2,
PCDHGA3, PCDHGA4, PCDHGA5, PCDHGA6, PCDHGA7, PCDHGA8, PCDHGA9, PCDHGB1, PCDHGB2, PCDHGB3, PCDHGB4, PCDHGB5, PCDHGB6, PCDHGB7, PCDHGC3, PCDHGC4, PCDHGC5, PCGF5, PCLO, PCSK2, PDCD4, PDE3A, PDE4D, PDE7A, PDIK1L,
PDK1, PDP1, PDPR, PDRG1, PDXK, PEG10, PERP, PGM2L1, PHB2, PHC2, PHC3, PHF13, PHF19, PHF21A, PHF3, PHF6, PI4KB, PIANP, PIGS, PIK3R1, PIM1, PIP4K2A, PITPNA, PKD2, PLAGL2,
PLCL1, PLEKHB1, PLEKHB2, PLOD1, PLPP1, PLS3, PLXNA2, PMP22, PNISR, PNKD, PNPLA2, POGLUT3, POLDIP2, POLI, POLR1A, POLR1F, POLR3D, POMGNT1, PON2, POPDC1, POU2F1, PPDPF, PPIL2, PPM1A, PPM1L,
PPME1, PPP1R12C, PPP1R14C, PPP1R15B, PPP1R16B, PPP1R8, PPP2R1B, PPP2R2D, PPP6R3, PRDX6, PRELID3B, PREPL, PRKAA2, PRKAG1, PRKCA, PRKCB, PRKCE, PRMT9, PRP4K, PRRC1, PRRX1, PSD3, PSMD1, PSMD7, PSME4,
PTBP3, PTOV1, PTP4A2, PTPN1, PTPN14, PTPRB, PTPRE, PTPRF, PTPRK, PURA, PURB, PVR, PWWP2A, PXN, PYGO2, QSER1, QSOX1, QSOX2, RAB10, RAB11A, RAB11FIP1, RAB12, RAB1B, RAB21, RAB2A,
RAB3B, RAB3C, RAB3D, RAB6B, RABGAP1, RAD51AP1, RALGAPB, RAP2B, RAPGEF2, RAVER1, RBFOX1, RBM14, RBM8A, RBMS1, RBPJ, RBSN, RCC2, RCHY1, RCOR1, RDH10, RDH11, REEP5, RELL1, REPIN1, REPS1,
RETREG2, REV3L, RGL1, RGMA, RGS7BP, RHOB, RHOBTB3, RHPN2, RIPK4, RMND5A, RND3, RNF121, RNF141, RNF169, RNF44, RNMT, RPE, RPL13, RPRD1A, RPRD2, RPS6KB1, RREB1, RSBN1, RTF1, RTN3,
RUNX1, RYK, RYR2, S100A2, S1PR3, SAMD4A, SCAF11, SCARB1, SCD, SCRN1, SDAD1, SDC1, SDE2, SEC16A, SEC23IP, SEH1L, SEMA6A, SENP1, SENP5, SEPTIN10, SEPTIN11, SEPTIN2, SEPTIN9, SERBP1, SERP1,
SERPINE1, SERPINH1, SERTAD2, SETD1A, SETD5, SETD7, SF1, SF3A1, SFSWAP, SGPL1, SH2B3, SH3BGRL, SH3BP2, SH3PXD2A, SHC1, SHC2, SIGMAR1, SIRPA, SIX5, SLBP, SLC17A5, SLC19A2, SLC1A1, SLC1A2, SLC25A17,
SLC25A23, SLC25A36, SLC26A6, SLC27A1, SLC27A4, SLC2A13, SLC30A4, SLC36A1, SLC37A4, SLC38A2, SLC44A1, SLC44A2, SLC6A6, SLC71A2, SLC75A1, SLC7A1, SLC7A5, SLC7A8, SLC9A6, SLCO5A1, SLFN11, SMAD3, SMAD7, SMARCC1, SMARCC2,
SMARCD1, SMARCE1, SMCHD1, SMCR8, SMIM13, SMYD1, SNAI2, SNRK, SNRPD1, SNRPD2, SNTB2, SNU13, SNX27, SOCS3, SOCS5, SORT1, SOWAHC, SOX13, SOX5, SOX9, SP1, SP3, SPARC, SPART, SPATA2,
SPECC1L, SPOCK1, SPRED2, SPRY4, SPSB1, SPTBN1, SREK1, SRGAP1, SRM, SRSF1, SSBP1, SSH2, SSR3, STAMBP, STARD13, STARD4, STAT2, STC2, STK35, STK40, STOM, STOX2, STRN3, STRN4, STX12,
STX16, SUB1, SUMF1, SUMO3, SUPT6H, SURF4, SYNJ2BP, SYNPO2, SYS1-DBNDD2, SYTL2, TACC1, TADA2B, TAF11, TAF5L, TAF8, TANC1, TAOK1, TARDBP, TBL1X, TCERG1, TCP11L1, TCTN3, TENT5C, TES, TET1,
TET3, TEX261, TFAM, TFCP2L1, TFDP1, TFPI, TFRC, TGFBR1, TGFBR2, TGIF1, THRB, THSD4, THUMPD1, THUMPD2, TICRR, TIMP2, TIMP3, TJAP1, TK2, TLCD4, TLK1, TLN1, TM4SF18, TM9SF4, TMBIM1,
TMC8, TMCC3, TMED3, TMED7, TMEM127, TMEM170B, TMEM200B, TMEM230, TMEM245, TMEM63A, TMEM80, TMEM87A, TMPO, TMUB2, TMX2, TMX3, TNFRSF12A, TNPO1, TNPO2, TNS1, TOB2, TOP2A, TOR1AIP1, TOX, TP53INP1,
TPBG, TPD52, TPP1, TRA2B, TRAF1, TRAM2, TRIB3, TRIM44, TRIM5, TRIM65, TRIP13, TSC1, TSC22D1, TSKU, TSPAN18, TSPAN3, TTYH3, TUB, TULP4, TUSC2, TXLNA, TXLNG, TXNDC5, TXNRD1, UAP1,
UBA52, UBC, UBE2O, UBE3B, UBFD1, UBL3, UBLCP1, UBN2, UBP1, UBTF, UBXN4, UBXN7, UCK2, ULK1, UNC13A, URI1, USF3, USP2, USP22, USP42, USP54, USP6NL, UTP14C, UTP23, UTRN,
VAPB, VASP, VAT1, VCL, VGF, VGLL3, VGLL4, VKORC1, VMA12, VMP1, VPS13A, VPS29, VSTM2A, WARS2, WASF2, WASF3, WDHD1, WDR1, WDR36, WDR47, WDR82, WIPF3, WLS, WNT10B, WSB1,
XBP1, XIAP, XKR7, YBX3, YPEL2, YTHDC1, YWHAQ, YWHAZ, YY1, ZBTB34, ZBTB4, ZBTB44, ZBTB7B, ZC3H12C, ZCCHC14, ZDHHC18, ZDHHC3, ZDHHC5, ZDHHC7, ZDHHC9, ZFAND3, ZFHX3, ZHX2, ZKSCAN2, ZMAT1,
ZMAT3, ZMIZ1, ZMIZ2, ZMYM4, ZMYND11, ZNF106, ZNF24, ZNF275, ZNF277, ZNF280C, ZNF33B, ZNF346, ZNF503, ZNF507, ZNF561, ZNF609, ZNF629, ZNF638, ZNF655, ZNF714, ZNF791, ZNF827, ZNF91, ZNF92, ZNRF3,
ZRANB1
